PMC1571327__F6
Homo sapiens, Harmonizome dataset PFOCR Pathway Figure Associations 2023

FGF, Wnt and Tbx3 in epithelial-mesenchymal interactions regulating mammary gland initiation (Pathway Figure Optical Character Recognition, )

Study: PMC1571327
Link: https://pfocr.wikipathways.org/figures/PMC1571327__F6.html
Set type: pathway

Genes (7):
FGF10, FGF4, FGF8, FGF9, FGFR1, LEF1, TBX3
